Organism: Xenopus tropicalis
Source: Alliance of Genome Resources disease annotations
Evidence codes: IEA electronic annotation

Associated genes (11):
- eif4a3 (eukaryotic translation initiation factor 4A3, gene 1): implicated via orthology, IEA based on EIF4A3 (Hsa)
- pitx1 (paired like homeodomain 1): implicated via orthology, IEA based on PITX1 (Hsa), Pitx1 (Mmu)
- hoxd13 (homeobox D13): implicated via orthology, IEA based on HOXD13 (Hsa)
- fras1 (Fraser extracellular matrix complex subunit 1): implicated via orthology, IEA based on Fras1 (Mmu)
- gli3 (GLI family zinc finger 3): marker via orthology, IEA based on Gli3 (Rno)
- flnb (filamin B): implicated via orthology, IEA based on FLNB (Hsa)
- ret (ret proto-oncogene): implicated via orthology, IEA based on Ret (Mmu)
- cyp1a1 (cytochrome P450 family 1 subfamily A member 1): implicated via orthology, IEA based on CYP1A1 (Hsa)
- tcirg1 (T cell immune regulator 1, ATPase H+ transporting V0 subunit a3): implicated via orthology, IEA based on Tcirg1 (Mmu)
- LOC100492768 (peptidyl-prolyl cis-trans isomerase FKBP8): implicated via orthology, IEA based on Fkbp8 (Mmu)
- grip1 (glutamate receptor interacting protein 1): implicated via orthology, IEA based on Grip1 (Mmu)

Further genes annotated to more specific terms (2):
dse piezo2

Disease: clubfoot
A bone development disease where one or both are inclined inwards, axially rotated outwards, and pointing downwards with concomitant soft tissue abnormalities.
Identifier: DOID:11836
Synonyms: CCF; clubfeet; Congenital Clubfeet; Congenital Clubfoot; congenital clubfoot with or without deficiency of long bones and/or mirror-image polydactyly; congenital equinovarus
Parent terms: is a bone development disease; is a Talipes
Child terms with annotated genes: Ehlers-Danlos syndrome musculocontractural type 2 (1); distal arthrogryposis type 3 (1)
